SH3D21 (Homo sapiens): relations recorded in curated interaction databases

SH3D21 interacts with ADAM10 (IntAct) [PMID 25036101]; EGFR (IntAct) [PMID 20029029, 31980649]; JUN (IntAct) [PMID 25609649]; PSMD14 (BioGRID) [PMID 30745168]; SENP2 (BioGRID) [PMID 29969578]; YAP1 (IntAct/BioGRID) [PMID 35044719].